Organism: Homo sapiens
Source: Enrichr library Rummagene kinases
Set type: gene sets mined from supplementary tables of open-access papers
Resource: https://rummagene.com/

Genes (14):
AFF1, AKT3, ATAD2, BICD2, CREB5, EPB41, FURIN, KLHL28, LPGAT1, LYST, NFAT5, SKI, THRA, ZFYVE16

Gene list: PMC3369932-pgen.1002751.s021.pdf-0-JAK1 JAK1
Study: PMC3369932
